Organism: Homo sapiens
Source: Enrichr library lncHUB lncRNA Co-Expression
Set type: genes whose expression correlates most with the named gene across public RNA-seq samples
Resource: https://amp.pharm.mssm.edu/lnchub/

Genes (100):
APOL3 SSX1 TFDP3 GSTA2 CBS GLT1D1 SPRYD4 TMPRSS6 PAGE2B ST20-MTHFS AGBL2 OTC SLC38A4 SARDH TST PRAMEF4 GLS2 HAGH GAGE12F DHRS1 F11 UGT2B4 HAL FTCD MAGEB17
GNMT AFM ETNPPL UPB1 NOTO TF COX7B2 UGT2B10 RPL10L PRAMEF26 ZNF679 HACL1 SLC16A13 CYP2C18 MMUT F13B CYP4F2 SRD5A2 DMRTB1 USH2A AGXT GAGE12B PRAMEF5 GLDC YBX2
GPR88 ARID3C SLC51A GBP7 GC CCNA2 PRAMEF9 SLC22A7 ABCG5 SERPINA7 APOH NWD2 ALDH7A1 PCK2 HORMAD2 VTN GAGE1 NPBWR1 PRAMEF10 MTTP G6PC1 C8B ZBED10P MIP PRAMEF27
SLCO6A1 C6 PRAMEF25 PRAMEF6 AKR1D1 PECR HSD17B6 REC114 PRAMEF15 CRIP3 PRAMEF33 PRAMEF11 MTHFS RTP3 GAGE13 PHYH BCL2L10 HSD17B10 PDE6C AKR1C4 ABCG8 SPMIP9 MEIKIN FETUB GAGE12G

Gene list: LINC01855
